Organism: Caenorhabditis elegans
Source: Gene Ontology annotations
Aspect: molecular function
Evidence codes: IBA biological aspect of ancestor; IEA electronic annotation

Genes annotated directly (2):
- plp-2 (DUF3467 domain-containing protein): enables, IEA; IBA
- plp-1 (Transcriptional activator plp-1): enables, IEA; IBA

GO term: purine-rich negative regulatory element binding
Binding to a 30-bp purine-rich negative regulatory element; the best characterized such element is found in the first intronic region of the rat cardiac alpha-myosin heavy chain gene, and contains two palindromic high-affinity Ets-binding sites (CTTCCCTGGAAG). The presence of this element restricts expression of the gene containing it to cardiac myocytes.
Identifier: GO:0032422
Parent terms: is a transcription cis-regulatory region binding
